MP_ABNORMAL_ENTERIC_NERVOUS_SYSTEM_MORPHOLOGY
Mus musculus, MSigDB 2026.2.Mm, Mammalian Phenotype Ontology

any structural anomaly of the part of the autonomic nervous system that innervates the gastrointestinal tract, the pancreas, and the gallbladder and can autonomously sense the tension and the chemical environment in the gut and regulate blood vessel tone, motility, secretions, and fluid transport

Exact source: MP:0001044

Members (31):
- Artn (artemin)
- Ascl1 (achaete-scute family bHLH transcription factor 1)
- Cdnf (cerebral dopamine neurotrophic factor)
- Ece1 (endothelin converting enzyme 1)
- Edn3 (endothelin 3)
- Ednrb (endothelin receptor type B)
- Erbb3 (erb-b2 receptor tyrosine kinase 3)
- Gdnf (glial cell line derived neurotrophic factor)
- Gfra1 (glial cell line derived neurotrophic factor family receptor alpha 1)
- Hecw2 (HECT, C2 and WW domain containing E3 ubiquitin protein ligase 2)
- Hlx (H2.0-like homeobox)
- Igsf3 (immunoglobulin superfamily, member 3)
- Ihh (Indian hedgehog)
- Kif26a (kinesin family member 26A)
- Kit (Kit proto-oncogene receptor tyrosine kinase)
- Lmna (lamin A)
- Nrtn (neurturin)
- Nup35 (nucleoporin 35)
- Pds5a (PDS5 cohesin associated factor A)
- Pds5b (PDS5 cohesin associated factor B)
- Phox2b (paired-like homeobox 2b)
- Psap (prosaposin)
- Ret (ret proto-oncogene)
- Sall4 (spalt like transcription factor 4)
- Sema3a (sema domain, immunoglobulin domain (Ig), short basic domain, secreted, (semaphorin) 3A)
- Shh (sonic hedgehog signaling molecule)
- Slc6a4 (solute carrier family 6 (neurotransmitter transporter, serotonin), member 4)
- Sox10 (SRY (sex determining region Y)-box 10)
- Spry2 (sprouty RTK signaling antagonist 2)
- Tlx2 (T cell leukemia, homeobox 2)
- Zic2 (zinc finger protein of the cerebellum 2)
